Organism: Homo sapiens
Source: singleCellBase
Tissue: NA

Markers, PMID 31348891 (33):
- RP11-116O18.1
- DAO (D-amino acid oxidase)
- SLC30A10 (solute carrier family 30 member 10)
- EPCAM (epithelial cell adhesion molecule)
- RP11-227H15.4
- COXFA4L3 (cytochrome c oxidase associated subunit FA4L3)
- SLC51B (SLC51 subunit beta)
- FXYD3 (FXYD domain containing ion transport regulator 3)
- SLC51A (solute carrier family 51 member A)
- OTOP3 (otopetrin 3)
- PIGR (polymeric immunoglobulin receptor)
- RP11-59E19.1
- MEP1B (meprin A subunit beta)
- KRT12 (keratin 12)
- FABP1 (fatty acid binding protein 1)
- GDPD2 (glycerophosphodiester phosphodiesterase domain containing 2)
- RP11-567C2.1
- TMIGD1 (transmembrane and immunoglobulin domain containing 1)
- CELA3B (chymotrypsin like elastase 3B)
- RP11-209E8.1
- GLRA4 (glycine receptor alpha 4 (pseudogene))
- LGALS4 (galectin 4)
- PHGR1 (proline, histidine and glycine rich 1)
- LINC00974 (long independently transcribed non-coding RNA 974)
- CYP2C9 (cytochrome P450 family 2 subfamily C member 9)
- CA2 (carbonic anhydrase 2)
- HSPB3 (heat shock protein family B (small) member 3)
- PLA2G12B (phospholipase A2 group XIIB)
- CELA3A (chymotrypsin like elastase 3A)
- LINC03078 (long independently transcribed non-coding RNA 3078)
- KRT14 (keratin 14)
- CLDN7 (claudin 7)
- KRT8 (keratin 8)

Cell type: E.absorptive_all, NA
Papers: Intra-and Inter-cellular Rewiring of Human Colon during Uicerative Colitis
